GO term: postsynaptic neurotransmitter receptor diffusion trapping
Species: Xenopus tropicalis
Database: Gene Ontology annotations
Description: The process by which diffusing neurotransmitter receptor becomes trapped at the postsynaptic specialization membrane. This is typically due to interaction with components of the post-synaptic specialization.
Identifier: GO:0098970
Parent terms: is a receptor localization to synapse; is a regulation of postsynaptic membrane neurotransmitter receptor levels; is a neurotransmitter receptor diffusion trapping
Aspect: biological process
Evidence codes: IBA biological aspect of ancestor

Genes annotated directly: involved in, IBA (6):
- cacng4 (calcium channel, voltage-dependent, gamma subunit 4)
- cacng3 (calcium channel, voltage-dependent, gamma subunit 3)
- cacng2 (calcium channel, voltage-dependent, gamma subunit 2)
- cacng8 (calcium channel, voltage-dependent, gamma subunit 8)
- cacng7 (calcium channel, voltage-dependent, gamma subunit 7)
- cacng5 (calcium channel, voltage-dependent, gamma subunit 5)
